Panoptosis suppressors, FerrDb: gene and evidence
Organism: Homo sapiens
Each line gives the evidence, then the gene.

We have firstly demonstrated that TLE1 inhibits PANoptosis and protects blood-brain barrier after cerebral ischemia by the PI3K/AKT signaling pathway [TLE1 promotes (PI3K/AKT), (PI3K/AKT) inhibits PANoptosis; validated; PMID 38857750] -> TLE1
YBX1 inhibits PANoptosis and promotes oxaliplatin resistance in gastric cancer cells [YBX1 inhibits PANoptosis; validated; PMID 38364962] -> YBX1
SiTAK1 reverses the inhibitory effect of KA on PANoptosis [MAP3K7 inhibits PANoptosis; validated; PMID 38359662] Promoting TAK1 expression effectively relieved lipopolysaccharide-induced hepatocyte PANoptosis [MAP3K7 inhibits PANoptosis; validated; PMID 38335652] -> MAP3K7
miR-18a could attenuate inflammation and PANoptosis, then promote the healing of infected bone defects in vivo [miR-18a inhibits HIF1-α, HIF1-α promotes NLRP3, NLRP3 promotes PANoptosis; validated; PMID 38241841] -> MIR18A
Histone deacetylase-mediated silencing of PSTPIP2 expression contributes to aristolochic acid nephropathy-induced PANoptosis [PSTPIP2 inhibits CASP8, CASP8 promotes PANoptosis; validated; PMID 38073114] -> PSTPIP2
These data establish that SAMHD1 deficiency promotes STING activation to induce PANoptosis in DLBCL [SAMHD1 inhibits STING, STING promotes MLKL, MLKL promotes PANoptosis, STING promotes CASP3, CASP3 promotes PANoptosis, STING promotes GSDME, GSDME promotes PANoptosis; validated; PMID 37781035] -> SAMHD1
FUNDC1 deficiency promoted DOX-induced cardiomyocyte apoptosis, necroptosis, and pyroptosis (PANoptosis) [FUNDC1 promotes TUFM, TUFM  inhibits PANoptosis; validated; PMID 36470869] -> FUNDC1
CDK1 inhibitor CurE can induce PANoptosis in ACC cells [CDK1 inhibits ZBP1, ZBP1 promotes PANoptosis; validated; PMID 36184616] -> CDK1
MiR-29a-3p Improves Acute Lung Injury by Reducing Alveolar Epithelial Cell PANoptosis [MIR29A inhibits TNFR1, TNFR1 promotes PANoptosis; validated; PMID 35656115] -> MIR29A
Phosphorylated NFS1 weakens oxaliplatin-based chemosensitivity of colorectal cancer by preventing PANoptosis [NFS1 inhibits PANoptosis; validated; PMID 35221331] -> NFS1
Our findings suggest that ADAR1 suppresses ZBP1-mediated PANoptosis, promoting tumorigenesis [ADAR inhibits ZBP1, ZBP1 promotes PANoptosis; validated; PMID 34686350] -> ADAR
